Relations of Homo sapiens EXOC7 in MSigDB transcription factor motif sets, through Pathway Commons

EXOC7 has its expression controlled by GABPA; GABPB2; GFI1; YY1.